Organism: Homo sapiens
Source: miEAA, miRTarBase mature

microRNAs (49):
hsa-miR-1297 hsa-miR-1304-3p hsa-miR-1307-3p hsa-miR-199a-3p hsa-miR-199b-3p hsa-miR-222-5p hsa-miR-26a-5p hsa-miR-26b-5p hsa-miR-29b-2-5p hsa-miR-30a-3p hsa-miR-30d-3p hsa-miR-30e-3p hsa-miR-3125 hsa-miR-3129-5p hsa-miR-335-3p hsa-miR-34b-3p hsa-miR-365a-3p hsa-miR-365b-3p hsa-miR-3916 hsa-miR-4257 hsa-miR-4284 hsa-miR-4465 hsa-miR-4638-5p hsa-miR-4685-5p hsa-miR-4735-5p
hsa-miR-4772-3p hsa-miR-4775 hsa-miR-4794 hsa-miR-548ac hsa-miR-548bb-3p hsa-miR-548d-3p hsa-miR-548h-3p hsa-miR-548z hsa-miR-590-3p hsa-miR-6507-5p hsa-miR-6509-5p hsa-miR-6513-3p hsa-miR-664a-5p hsa-miR-6741-3p hsa-miR-6823-5p hsa-miR-6832-5p hsa-miR-6837-5p hsa-miR-6847-5p hsa-miR-6859-5p hsa-miR-6887-3p hsa-miR-6890-3p hsa-miR-7113-5p hsa-miR-767-5p hsa-miR-936

microRNA set: C7orf55-LUC7L2
